Usherin messenger RNA (USH2A mRNA)
Therapeutic Target Database, clinical trial target

Gene: USH2A
Synonyms: Usher syndrome type IIa protein (mRNA); Usher syndrome type-2A protein (mRNA)
Class: mRNA target
Function: Involved in hearing and vision as member of the USH2 complex. In the inner ear, required for the maintenance of the hair bundle ankle formation, which connects growing stereocilia in developing cochlear hair cells. In retina photoreceptors, the USH2 complex is required for the maintenance of periciliary membrane complex that seems to play a role in regulating intracellular protein transport. {ECO:0000250|UniProtKB:Q2QI47}.

Drugs by highest clinical status
Phase 2/3: QR-421a
